MP_ABNORMAL_PARIETAL_LOBE_MORPHOLOGY
Mus musculus, MSigDB 2026.2.Mm, Mammalian Phenotype Ontology

any structural anomaly of the upper central part of the cerebral hemisphere

Exact source: MP:0000794

Members (45):
- Adcy1 (adenylate cyclase 1)
- Arhgap33 (Rho GTPase activating protein 33)
- Arx (aristaless related homeobox)
- Aspm (abnormal spindle microtubule assembly)
- Atp7b (ATPase, copper transporting, beta polypeptide)
- Bdnf (brain derived neurotrophic factor)
- Bhlhe22 (basic helix-loop-helix family, member e22)
- Bola2 (bolA family member 2)
- Braf (B-Raf proto-oncogene, serine/threonine kinase)
- Chd7 (chromodomain helicase DNA binding protein 7)
- Chrna7 (cholinergic receptor, nicotinic, alpha polypeptide 7)
- Cul3 (cullin 3)
- Dlg3 (discs large MAGUK scaffold protein 3)
- Doc2a (double C2, alpha)
- Dyrk1a (dual-specificity tyrosine phosphorylation regulated kinase 1a)
- Elp2 (elongator acetyltransferase complex subunit 2)
- Epha4 (Eph receptor A4)
- Ephb1 (Eph receptor B1)
- Esr2 (estrogen receptor 2 (beta))
- Fyn (Fyn proto-oncogene, Src family tyrosine kinase)
- Gap43 (growth associated protein 43)
- Grin2b (glutamate receptor, ionotropic, NMDA2B (epsilon 2))
- Kcnq2 (potassium voltage-gated channel, subfamily Q, member 2)
- Kctd13 (potassium channel tetramerisation domain containing 13)
- Lef1 (lymphoid enhancer binding factor 1)
- Map1b (microtubule-associated protein 1B)
- Mapk8ip3 (mitogen-activated protein kinase 8 interacting protein 3)
- Mapt (microtubule-associated protein tau)
- Maz (MYC-associated zinc finger protein (purine-binding transcription factor))
- Mvp (major vault protein)
- Nfix (nuclear factor I/X)
- Nr2f1 (nuclear receptor subfamily 2, group F, member 1)
- Ntrk2 (neurotrophic tyrosine kinase, receptor, type 2)
- Pantr2 (POU domain, class 3, transcription factor 3 adjacent noncoding transcript 2)
- Plxna4 (plexin A4)
- Pogz (pogo transposable element with ZNF domain)
- Ppp4c (protein phosphatase 4, catalytic subunit)
- Rims1 (regulating synaptic membrane exocytosis 1)
- Slc6a4 (solute carrier family 6 (neurotransmitter transporter, serotonin), member 4)
- Tbx6 (T-box 6)
- Tuba1a (tubulin, alpha 1A)
- Tubb2a (tubulin, beta 2A class IIA)
- Tubb2b (tubulin, beta 2B class IIB)
- Ube3b (ubiquitin protein ligase E3B)
- Wdfy3 (WD repeat and FYVE domain containing 3)
